Organism: Homo sapiens
Source: Enrichr library COMPARTMENTS Curated 2025
Set type: proteins located in a subcellular compartment
Resource: https://compartments.jensenlab.org/Search

Genes (179):
CCDC172, RIBC2, CD52, DEFB1, DRC4, ZMYND12, TTLL8, ATG16L1, RSPH4A, EFHC2, LYZL4, DNAJB13, DNAH2, CFAP144, FSCB, IFT27, DUSP21, CATSPERT, DYNLT4, QRICH2, CFAP69, RSPH9, BBOF1, CCR6, DRC8,
SPACA3, SPEF2, HSPD1, DNAH10, TEKTL1, SPEF1, DNAH9, DNAH8, CATSPERQ, CATSPERZ, CUL3, VDAC2, CFAP20, ATP2B4, CABS1, TCP11, SAXO4, DYNC2H1, ABHD2, TPPP2, CFAP70, TMEM232, SEPTIN7, LYZL6, SPAG6,
EFCAB6, CFAP221, TBC1D21, PGK2, NME5, WBP2NL, DNAH14, SLC26A3, RSPH1, HVCN1, CFAP161, TSSK6, EFHB, TTLL3, SEPTIN12, SPACA5, GK2, NHERF1, NME8, DRC3, SEPTIN6, RSPH3, DRC5, TACR1, ODAD4,
IFT88, CST11, DNAH17, FLACC1, CATSPER1, ODF2, SLC26A8, LRRC23, GARIN2, MROH2B, SAXO2, CIMIP2C, IL4I1, TACR2, SCNN1A, CFAP53, CFAP126, CFAP65, SPA17, SPAG8, DNAI2, RPGR, DRC9, ATP1B1, IQUB,
DNAH1, RIBC1, EFHC1, SLC26A6, TEKT3, CIMAP1A, CT55, CATSPERE, RSPH10B, ATP1B3, TOMM20, DNAH5, TEKT5, SLC9B1, CABCOCO1, CFAP210, CCDC34, TTC29, AK8, SLC9B2, SEPTIN2, USP26, CFAP45, CCDC42, DCDC2C,
SEPTIN4, CFAP119, PRKCA, DNAH11, CFAP251, DNALI1, ADGB, CFAP74, CCDC181, CIMIP4, IRGC, CABYR, KCNU1, TEKT1, MNS1, HYAL3, AKAP3, TACR3, AKAP4, SPACA5B, SAXO1, ATP1A4, DNAH7, DNAH3, PCDH11Y,
DNAH6, SPACA9, CATSPERB, KIF9, FSIP2, CFAP77, RSPH6A, TEKT2, CATSPER4, CFAP52, CCDC146, RAP1A, CIMIP2A, TCP11X2, MORN5, RSPH10B2, NME7, TSSK3, CATSPERD, CFAP58, TEKT4, EFCAB9, ENKUR, DNHD1, SPATA33,
PGAM4, SSX1, ODF1, SPATA19

Gene list: 9+2 MOTILE CILIUM
